# FOXM1 (part 3 of 3)

Organism: Homo sapiens
Source: Harmonizome dataset ENCODE Transcription Factor Targets
Set type: transcription factor
Association: target gene-transcription factor associations by binding of transcription factor near transcription start site of gene
Measurement: transcription factor DNA-binding by ChIP-seq

forkhead box M1. The protein encoded by this gene is a transcriptional activator involved in cell proliferation. The encoded protein is phosphorylated in M phase and regulates the expression of several cell cycle genes, such as cyclin B1 and cyclin D1. Several transcript variants encoding different isoforms have been found for this gene. [provided by RefSeq, Jul 2011] (NCBI Entrez Gene Database, 2305)

Genes, continued:
FAR1 LRTOMT DDIT3 RSL24D1 OSGEP ZNF579 TAF1C VHL SPICE1 DCAF1 NAB2 RCSD1 TMEM62 CEP44 CUL2 RPS5 TEX22 PMS2P1 PBX3 RMI2 MIR4442 MSH6 FUZ CCDC175 RAB8A
NRDE2 MFSD8 PURA PBLD SLCO5A1 IFNGR2 SLC25A20 YJU2 H1-4 PHPT1 MRPS5 ANKMY1 TBC1D1 UBAP2L DYNC2I2 CDK17 RASA1 GPR160 ZNF561 CELSR1 SLC35A1 WDR33 FAM218A H2AC18 RBM48
WDR47 MIR3687-1 MIR4708 TAF4B SLC25A46 CCDC28B WDR12 CFAP298 ZNF57 MFGE8 C1orf122 ARL5B CERS5 KPTN IDH1 C7orf57 TOR2A ADAM19 ZBTB20 TXNDC9 SECISBP2 ZMPSTE24 HSP90AA1 BCL2L12 NQO2
BRF2 MAP3K13 PIF1 C5orf22 ANGEL1 TBL1X EFNB1 NEIL2 HIP1R LOC339874 LOC284023 CCNB1IP1 XPC HERC4 ZDHHC14 XRCC5 RPL28 TNC MIR1538 ASB3 DPYD FKBPL OSER1 PPP1R37 ABHD6
GTF3C5 CCAR1 ASCC3 PTPA TKFC FFAR1 FAM111A SNORA50C MAFA NDOR1 PNKD NFATC3 SRPK1 MUTYH ITGAL CFAP69 ZNF136 HSPA4 UTS2B RPL6 TICAM1 CDC20 SLF2 ACD MTIF3
NPEPPS SFPQ NSG2 TMEM214 TNRC6B WDR43 FANCG MALAT1 NDUFC2 BNIP3L GTF2B H2AC14 RNF185 POU2F3 MELTF FAM43A SERBP1 ADARB2 CNOT12 HELQ ARL4A FBP1 C6orf132 PRKD2 PKD2L2
AFF4 E2F4 CFAP144 ASB7 TBC1D30 EBNA1BP2 PPP1CB DNAJC19 MIR3613 SNORD46 CD59 ZNF101 ATG5 AKAP8 SBDSP1 CTPS1 CLP1 CRK H3-3B CASTOR3P ZDHHC5 FXYD2 ATP1B3 LINC02716 VEZF1
STRA13 H2BC5 UFD1 BCKDHA HNRNPA3 SLC38A6 EIF2AK2 NUP133 FASTKD2 JAK3 SKP1 AIMP2 CCR4 ADAM17 CD164 LAT2 ZBTB7B CSKMT TJP2 GPATCH2L MIR3945 RND1 IQCE AP5S1 SMS
RHPN1 CTNND1 SRCIN1 ZNF143 MRPL55 AKIRIN2 MTHFR CD44 CENPS-CORT KDM5C TCEANC2 AFF1 VEZT ATXN7L3B CDK4 KPNA5 AHCY RAB3IP ASCC1 PRR14 ZNF568 DFFA PRC1 SNORA7A NEURL4
EMC6 CDKAL1 MIR611 H2BC10 RABL3 BIRC5 STK4 BAG4 CANX SETD9 ZSCAN30 MAPKAPK3 LANCL1 ADAMTSL5 REC8 HACD3 DHODH TTC27 PABPN1 TMEM165 DECR2 DCP1B ELL EID3 INTS5
CEP97 TK2 MIGA2 MRPL20 HAUS2 CDC45 GEMIN8 CTDP1 ZBED8L SNORA17B LZTS2 FBXL14 TMEM219 HIRIP3 HCG11 ASNSD1 WDR24 FBXL20 CDC37 GSDME DBI RIMOC1 APOBEC3H RSRP1 HSF2BP
STAG3L2 FPGS PPP1R21 JADE1 CTNNBIP1 C16orf86 GSPT1 SEH1L STAT4 SHCBP1 UCKL1 POP5 EFHC1 AIFM1 EXO1 GLCCI1 TMEM170A WWTR1-AS1 FAM133B TFAP4 ZNF616 WNT11 ZDHHC4 WDR77 RPRD2
PTBP3 TAS1R1 AK9 EHBP1L1 LOC100130992 CCDC66 COMMD1 SNIP1 MARCHF9 POGLUT3 LRRC46 PMM2 AMN1 GTSE1 EIF1 SEC24B-AS1 GPR107 KLHL18 IMP3 EP300 ULK3 MRPL11 HLA-DQA1 ITGB1 NES
KRCC1 SLC25A10 PPP1R15B ORAI1 ZNF335 RRN3P1 TYROBP MFAP3 CCDC7 MIR4727 CNOT7 SNORA84 SOD1 ERCC1 TXNDC16 PLK4 ZCCHC17 C21orf58 PSMD8 USP8 MTR CDC20B CATSPER4 IMP4 MIR4470
TDRD3 NCR2 RACK1 DNAJC25-GNG10 RNLS CACTIN ZC3H12D ALKBH7 TDRD7 LOC100128164 CAMSAP1 NPDC1 MED25 SYTL5 SNORD93 CTNNAL1 POLG2 PLAG1 TIMM10B ITPR1 RNF187 ITSN1 PRR12 DENND6B PARP3
ZNF280C CFL2 NUDT4 DHRS7B GLYR1 MIR623 MIMS1 CCDC82 TONSL HSPD1 NECAP1 PEX19 THUMPD3 FBXO30 SPCS3 TSG101 CYP4V2 PA2G4P4 ZNF8 BOLA3 TBCEL RAB35 PPIL6 LOC440028 RNU11
ATP5MK SETX TYW1 UBE2G1 SF3A3 CCDC144A FHIP1A GALNT2 MIR33B BCAT1 NFATC4 GDPD1 DHRS7 DEPDC1 CD274 ESYT1 NGLY1 GBA1LP NDUFA3 DYNLT1 NCK1 LOC100287042 BORCS8-MEF2B SETD2 UNC45A
VPS37B LSM3 SETMAR PCDH1 CREB1 TWF1 TTC14 ESPN MIR3667HG RIC1 NRAS ZNF527 IL3RA GDE1 RPS11 ORMDL3 RILPL2 CDK2AP2 RNASEK WDTC1 UBE2M PAXIP1 METTL23 ZNF688 FGFR1OP2
CCDC171 SLITRK3 LOC153684 KLF7 TAB1 ZFP14 GCSAM SMARCC2 ERCC6 POU2AF1 RNF216 MIR150 SERINC3 H2AC12 NDUFAF3 CYP20A1 HSP90B1 DGKG MRPS26 GABPB2 RAB30 AREL1 TAGLN2 CAMTA1 CORO1B
WTAP CLIP4 IMMP1L PLCXD2 STIM2 ADGRE2 RNF215 YWHAQ BECN1 GMNN FKBP7 NSL1 TRIP4 NBEAL1 REV3L NDUFAF1 REV1 ASTE1 MALSU1 RPS3A TNRC6A MXD3 ZSCAN22 LOC644656 DOCK8-AS1
TNFRSF14 IRF8 ELOB WASF2 FIBP POC1B-GALNT4 TRAF3IP3 RPL11 TMEM175 TMEM256 FASN SCARB2 SRPRA HSPB1 RRP15 ZNF621 SNORA24 TRUB1 ODAD3 ADGRL1 CIAO2B SSR3 CD53 RNF126 MRPS34
TPTE2P6 LRCH4 CREBZF RFX3 CDC123 GPR183 MORC2 ZFP91 SLC35D1 LCOR EIF4A2 SP3 CASD1 SRP9 TRERF1 RO60 SNORD1A AIFM2 CCDC159 NWD1 FAM225B CRAT ZBTB39 MIR3615 UBE2F-SCLY
TFDP2 P2RX4 ARRDC2 FAM111B ACP2 SDHAP2 HELB PPP3CB MYBL1 DUSP11 LINC01547 FBXO38 MIR659 UBE2L3 SLC9A7 ZFAS1 SPRED1 ARID1A YES1 ARSB TTLL5 TLR6 MGRN1 ARPC3 SNORD114-1
LSM5 HNRNPUL1 ZNF581 SSU72 SCO2 B4GALT3 HMG20B ZNF799 CISD2 YIPF4 WASHC2A MAP3K9 PIP4P2 NAP1L1 CATSPERD GAD1 MCOLN1 LRRC34 SLAIN2 PSCA RPS10 ASAP1 JAGN1 TRIM61 HAUS6
SSR2 ATPSCKMT MIR759 CCDC71 ZNF544 FLOT2 SNORD83B NME3 ENTR1 LOC100288748 CFAP57 RRP7BP TMED10 DENND6A MDH1 HCN3 STC2 HIP1 IQUB ATP6V0A2 TYSND1 RHBDL3 OVOL2 PRDX3 KLHL11
ASB16-AS1 KICS2 GPX4 ZSCAN9 NR0B2 MTRES1 CHERP CCDC6 TMEM91 NCEH1 EXOSC6 NPHP1 GLTPD2 RITA1 RNF19A ATP2A3 SLC7A1 SLC35A4 FTO VPS33B SYT8 MGAT2 APOLD1 XPO1 DDX5
GMCL1 PNPT1 TMED7-TICAM2 RASSF2 GLOD4 GRK4 RAD54B IQCN GCN1 DCTPP1 NOD2 PDPR SART1 STXBP4 DNMT1 INSR NXF1 VIM LOC100289230 SELENOF DAZAP2 HCST ADGRF4 GRAMD1C CALR
MRPS14 PLEKHG3 CENPA PLS1 CCND2 RPL18A UBE2C PIMREG DUSP5P1 LUC7L3 WDR70 DHX8 FAM53C SDR39U1 FBXO46 YARS1 ASB2 OAZ2 RRP1B H2AB1 LBR SPATC1L SENP3-EIF4A1 MIR589 TCF25
FNBP4 ANKRD26 PLPP1 MEMO1 RECQL4 ARHGDIB STXBP3 USP22 HBQ1 FOS WDR54 JAG1 STK17A CYB5R3 TOP3B RAB4B-EGLN2 SNRPG MIR4724 IPO8 NUBP1 COX8A MSANTD2 KIF3B SDF4 CMTR1
CELF1 MRPL24 TSPOAP1 LITAF ITPK1-AS1 HSPA4L PCIF1 PRRC2C CASP3 RGL1 PYCR2 PVT1 MAML3 GTSE1-DT VPS11 KLHL12 APPL1 ARMC1 MORC2-AS1 EXT2 ARL6IP5 OCEL1 EWSR1 TMEM80 ZRSR2
POM121L2 CXXC1 IK INTS15 MYO1F CDC50A GDAP1 DIPK2A PI4K2A SLC26A10P SMN1 ZNF614 LSM4 H4C13 RPRD1A DNAI4 ELMO2 TYW5 SF3B4 KPNA2 NOP16 NET1 NCOA2 PCID2 MTRR
RRN3 BICDL3P TBP PRORSD1P TXNL4B ZBTB2 SELENOW GOLGB1 DDX12P CALD1 POGK RRP9 ACSM3 ATMIN TKTL2 ASL STING1 BORCS7-ASMT LETM2 CASP2 WDR83OS BIRC2 STAG3L4 PTMA RABL2A
C8orf76 GOLGA3 USP38 SH2B2 NABP1 PI4KA MVD TTC1 CYTH2 AEBP2 MZT2A NCF1C CSNK2A1 PSPC1 COG7 NDUFS6 TYMP CD80 BICD2 LRRC8B FGR ZNF805 KNL1 BSDC1 RBFA
LOC100289361 DCUN1D3 MIR614 FKBP4 EMC9 LMAN2L CFLAR GOLPH3 METTL25B CLTA IP6K2 SLC9A1 TESK2 RNF31 MSC TMEM43 MIR1181 TANGO6 CBY1 APC TASOR2 PREP GRK5 HMGN1 GPR137C
ZNF346 SELENOO CARD19 UBR2 CNR1 FRG1 ATOX1 ARHGAP30 PSMD2 ZC2HC1A PPAN CCZ1 GTPBP8 LOC100130691 ATL1 TRIM4 GTF2E1 HNRNPA0 FAM167B ZBTB11 RNASET2 SLC25A16 MTG2 RXYLT1 RAB5B
PDCD1 COX5A DNAJB9 HIF1AN EPM2AIP1 ZNF79 TSLIG2 CCDC77 DHX38 KDM6A BICD1 GOLM2 METTL13 EYA4 PDIK1L ATP6V1C1 TMEM79 PLGRKT SNORD99 MRM2 PTPN13 APPBP2 SEC11A ECPAS RASGRP4
OR2T1 G2E3 KDELR2 SNORA67 SLC35H1 ORMDL2 MIR4429 ALDH9A1 MCPH1 TRABD SPC25 UBE2H FZD3 RPL30 STX4 SPC24 TNNI2 MIR4426 MTPN DNAAF5 H2AX ALG11 SNORD104 HMGN4 EIF3K
LAMP3 DNAJB4 RFX1 ISY1-RAB43 FYRD1 CR2 DENND5B SCLT1 NEDD9 WBP2 SEMA4B PEX13 SLC35F2 PRKCI B3GALT6 TNFRSF13B FOXO3 POP4 CD19 PCM1 SYPL1 POLR3E ENTREP3 NAGA FAM3C
ZNF384 NEDD8-MDP1 SEM1 HIF1A CPNE1 NUDT4B SNORD32A PGAM5 B9D1 SERGEF CHCHD10 NDFIP2 DCAF15 SPAG7 RRP8 CDC42BPG DNAJC8 TLE5 HDIP1 B4GALT6 SDHC RBM23 SMAD5 PFN4 SETBP1
TLNRD1 WDR81 MRPL47 ACTR10 MEOX1 RPL31 POLR1F ERAL1 GPR3 FANCE EMP3 PMS2P3 THAP1 TOPBP1 UQCRC1 BDH2 PIH1D1 ALG13 TMEM106C BCLAF1 UBE2O ANKS3 PTPRG DLL4 MRPL39
AGPAT2 SKA1 H2BC9 SLC11A2 ABHD14A TRMT5 CPPED1 ISOC2 MTMR1 KPNA6 PLXDC1 RMND5B FEN1 TFRC SEC61G TNFAIP8 TMEM126A ZNF674 ZNF449 CSRNP1 VANGL1 OVCA2 RPS21 HAO2 TERF2IP
EFR3A C9orf43 BCDIN3D SETD1B XRCC6 ZNF774 TAX1BP1 SESN1 TIMM8A STX5 COPS9 FAM91A1 H2AZ2 SYNRG ICAM1 BCS1L PTPN1 RNU12 PSMG3 AQR RNF207 EXOSC3 PGM1 MLLT10 PKP4
UTP6 UBXN7 RPS12 TOB1 DDX21 TAF5 ZBTB35 POLR2J2 TMEM87A B3GLCT MIR4526 NEDD4L CSRNP2 THAP8 STK35 C11orf68 TPT1 OXCT1 SPSB3 SERF1B CHMP5 RPA3 UBE2I MSGN1 SUGCT
CYSLTR1 MBTPS1 ZBTB5 GPATCH3 MEX3C TTC4 LOC100506469 RPL5 NAPEPLD ZNF717 MIR3912 ACADVL SNORD18A SENP1 MOV10 CFAP43 MBLAC1 BLOC1S5-TXNDC5 ATF7 TXNDC15 DEF6 CCDC138 ZNF436-AS1 IFT22 POLR1H
TSR2 WDPCP BOD1 GSTO1 TMEM120A SRCAP RBL1 CHCHD3 TXNL4A ANKRD20A3P CWC25 NCBP2 DROSHA TRAIP DGKA ARHGAP24 TLR5 WDR27 LOC728613 CIAO3 CES2 LOC100506713 AASDH SPRY4 ALKBH4
CEP43 RSPH1 RCAN1 GOT2 GANAB ZSWIM4 DNAJA3 TRAPPC3 CENPT N4BP1 ITGAX SNRPD3 ASPHD2 ST20-AS1 PDIA3 NOL4 AQP3 LRR1 GH1 THYN1 NOSIP SNAP29 SLC35B3 ITGA1 WARS2
APEX1 LIN9 WDR62 NIPA2 TRPC3 BCL2L15 MAPKAPK5-AS1 CCDC85C MAPK6 C12orf75 HAT1 G0S2 YWHAG ATP5PB MIR4322 ANXA3 PLEC SLC71A1 TMEM230 AHI1-DT PSIP1 INTS3 PGS1 CCDC13 FBXL15
CYB5D1 C1orf74 COXFA4L3 TSEN54 TIMM9 MIR3150A PMS2P2 RBM12B-AS1 CAPZA2 PRMT6 POLA1 SELENOK KLHDC3 LATS1 PON3 PMS2 ELANE PLAU GTF3C3 HELLS TBC1D19 MPZL1 PPP1CA ECI1 CD83
ANKRD53 RAN STK11 IMPDH2 PPP5C ERGIC2 SLC12A6 UBE3C PIAS1 BEND3 ZNF83 TLE6 MTMR4 SLC35B2 MKRN2 FAM110A TMEM18 PPT1 IFI44L TMEM42 GPALPP1 GIN1 TAF2 TTC21A FDFT1
RPAP2 ARFIP2 ASCL1 ZFAT PARPBP LOC652276 NUMB MIOS UGDH PIP5K1B ARHGEF19 SERTAD1 FUCA1 DCLRE1A SCAMP3 FAM227B C1RL-AS1 HIGD1A ZYG11A TTLL1 EXOC8 NOTUM ZNF271P RBM3 KLHDC9
PANX1 CEP70 DUSP1 NETO2 ZNF219 MIR4449 QSER1 SETD3 TOP6BL OARD1 TOGARAM1 RAB5C TNPO1 WDR41 CAMK1D VPS36 CATSPERZ PARK7 TTC17 HOXB7 LAMP1 PDLIM5 DIPK1A POLR2K ZNF250
UHMK1 CUL3 ADAM15 PHAX LINC00273 NUDCD2 KLC3 LOC100287036 NPRL3 OXA1L CSDE1 HMGA1P7 LINC01555 DLEU2 RHNO1 SUN2 ARB2BP ZC3H11A EMC1 TENT2 SEPTIN6 LRPPRC NEK6 TIMM21 TOM1L2
CEACAM1 DOCK8 LEMD3 DPH1 EIF2B5 AKAP17A MPHOSPH10 MMACHC PURB GPR65 BRWD3 FAM168A ANKRD39 ACTB MRPS10 DEF8 ID3 ZFAND3 RFXANK SNHG10 NEK11 SENP3 ROM1 TUT1 RBPJ
MIR567 DYNLL2 SKAP2 AP3M2 TRAPPC2L MTDH PRPF6 TOMM5 GDPD3 TRIM41 PSTK AXDND1 DOK1 ATP6V0CP3 SNORA10 LRCH3 LRRC56 HNRNPA2B1 SLC38A1 TMEM167A AGO2 U2AF2 SMCHD1 MAP3K3 CCNI
MVK ZNF763 HDGFL2 GADD45GIP1 MAPK7 TOB2 GATB COL9A2 ATF4 IL27 NUP42 APH1A NAIF1 NFYA C19orf48P DNAJB5 SUMO1 YIPF1 SLC39A8 FADD UNC13D CKS1B TAF8 RIN1 CMC2
SLC25A5 DLD PRIMPOL ANKRD31 PMAIP1 IL4I1 SNHG5 RPL37A CEP85L POLR1E CDK5RAP1 RNF122 SLC39A10 METTL6 MIR4285 CCDC163 EID2B BCL7A E2F3 SEC23IP NECTIN1 RUFY2 PLAGL1 PDCD2L TSC2
ADD3 LOC100294362 LSM14B IL12B KDM3B AHSA2P STRN ZNF426 TIGD5 HBS1L PSMD6 EIF3CL EMC3 UBA52 GSTZ1 ANXA6 NADK PDSS2 NUP210 SAFB ARID3B ZNF518A TMEM267 CINP RFX5
BSG TSPAN33 HYAL2 DHX15 CERT1 CD1D MSRA RPP38-DT CYRIB MPND FANCI SHARPIN KNOP1 DESI2 AP4E1 TMEM128 CDC23 SEPTIN11 MIR3939 FH ZNF649 LPCAT4 ZBTB34 AKAP8L SMIM29
LOC100499489 CORO7-PAM16 POLG ZNF837 ZNF574 TIMELESS SPATA20 TCAF2 DGKH MAP4K5 RPTOR ANKRD44 SYK ABCD4 ARHGAP1 ALAS1 ROGDI CACNB3 CLDND1 TSLIG1 GTF3C1 SNORD81 BRD10 NKAIN2 MIR4479
SIRAL1 THAP11 HMGB3 PNPLA8 RBBP4 DGUOK CUL7 ZMIZ1 CPNE2 SMC3 ARPC1A LOC100131691 LIN37 CARHSP1 GTF2H2C_2 HDAC4 ANKRD46 ATP10D CREM LOC100129046 RAD9B DHRS4-AS1 ZNF821 AGR3 LOC284837
H2AJ LIAS ETNK1 CCNB2 PARP15 SRP68 NT5DC2 MIR4784 TOMM7 MRPL51 GLE1 NSMCE3 EFNB2 CFL1P1 ZNF443 DUS1L CDC42SE2 ANKRD12 COPS8 IBTK TDG PIGT SMG7-AS1 PAICS ARHGAP9
TIAL1 KCNK15 CMPK1 CEP19 TMEM9B PPP1R8 IFIT5 RABL2B H2AC7 MKLN1 MTRNR2L2 CDC42EP1 ABCA15P CTTN PSPH CCDC148 H4C9 IRGM CPNE3 TBCCD1 CDK5RAP3 ANKRD24 RANBP9 PEX12 RMDN3
SHBG PARL UBAC2 TFE3 RIOX1 LINC00184 WASHC2C ZFP91-CNTF MIR146A ZDHHC3 EIF2D AP5Z1 IWS1 CCDC87 PIGG TMBIM1 ZNF24 CCDC191 PI4KB LGALS17A TCEA1 MYO19 C16orf54 NAGLU SRSF10
EPS15 MARCHF8 SMG1 ZNF687 PPCDC NDUFA12 SH3GLB1 UPF2 NOP56 SLX1B MIR3155B PIGC MTERF3 GEMIN7 ZNF430 ARID2 PMS1 ZMYND19 SHPRH CPSF7 TM7SF3 MTAP TMPRSS4 DOK7 MIR4736
MED8 NANS IPO4 INTS8 OLA1 COPE CCL3 YTHDF3 TSSC4 CC2D2B SHMT2 BTRC SRRM3 WDR36 ALDH3A2 ADIRF RPS6 CBFA2T3 HADH GLIS2 INPP5E NAB1 SIRPG CALR3 FRMD8
EFCAB13 LINC00240 LOC113230 MIX23 SUGP1 ZNF680 HPS4 MDN1 PITPNM1 KCNE3 STK11IP NEMP2 TBX21 GNPTAB DYNC2LI1 CYB5B REST PDHX ATP5PF SNX10 SLC25A12 POFUT4 RPS15 TMEM191A STX11
NFS1 PEX11B SYVN1 GAR1 OR13C2 ZNF274 ZSCAN12 RPL21P28 SLC2A5 PPP4R3B HEXIM2 PSMC2 HES3 CSGALNACT2 WDR26 ARL13B TRPV2 MIR22HG KBTBD3 MAU2 SCFD2 TOP2A SNRNP70 MEIG1 NIPAL3
EAPP HLA-H MIR3913-2 WDFY1 SLC36A1 ODF2 DCUN1D4 RBM45 CRYBB2P1 QRSL1 NUCLEOLIN POMZP3 PYROXD1 CPSF6 MTG1 RAB34 BTBD19 TBC1D31 SRD5A1 FBH1 RHOQ RPS25 TMEM192 CDC73 DAZAP1
IKBKE APH1B EEF1D AGMAT MDM4 IL6ST SOX15 MIR449B PPIH MYO1E PDK2 SDF2 MFSD11 ANP32A C15orf62 NIFK VPS37D CBX3P2 SYCE3 CTU1 RPS6KB1 RALA TAF9 FGFBP3 FMNL3
UBAC2-AS1 MYNN TERF2 PDF ATXN2L MARK3 KCNMB2 H2AC17 FIZ1 PLCB4 TIMCC CCT8 DNAJC17 HERPUD1 ZNF789 PPP2R3C TPX2 MIR4757 MTERF4 JADE2 HARBI1 SYAP1 SLC6A6 MIRLET7I RAD54L
GTF3C4 KCTD10 CRYZL1 FLI1 TP53I3 ABCA3 BZW1 MRPL52 SPCS1 SFI1 CGGBP1 MRPL19 WBP4 IRF2BP2 APOL6 EEF1B2 TSFM B3GAT3 KDM1A APOC1 ZBTB4 ESF1 MX2 ZNF398 ZDHHC7
FUS DEDD CACNA1S MTX2 IMMT HEMK2 PBK KIF11 BUD31 MIR3960 KLF6 UBE2W SUMO2 PPP1R12A KCNK2 SPN RABGGTB CRADD CHCHD7 THAP7-AS1 P2RX6P ABCC1 DGLUCY ARL8B NID1
BTBD10 SNX3 PKIB AZIN1 TPRKB HMCES CCT2 RPIA PIGV AAA1 BOLA2B UPF3A ARHGAP17 PHOSPHO2 USP47 SOST NDUFB4 DHRS4L1 RPS27 OPTN FKBP15 TJP1 CBX6 ABI2 C1orf220
SHROOM1 CD37 CNOT1 CNNM3 CCDC110 GCC2 MRPL54 KIF15 GABPB1-IT1 GLA KDM4C PPP1R3B CAB39L SUGT1P3 RNASEH1 ANAPC11 PCGF1 DTD1 THRAP3 ENKUR CD14 APLF SARAF DCTN5 MRPS28
H4C12 TEDC2 RBM42 TCHHL1 MED15 BLVRB ZNF419 SNORA25 GCHFR PNPO JUN SMG8 PPOX CLSPN SNHG20 CEP20 ELOC NOM1 RAI1 PIK3R6 LOC100133315 MAST3 MXI1 KDM1B LOC100130950
GADD45B DCAKD SUPT5H ID2 UQCRC2 SPG21 RHBDD3 DYRK1B ZNF75A SNORA9 PHF1 TCIRG1 RTEL1 RNF19B MIR3143 IGFBP6 ESCO1 CDKN2D ATAD3B AGFG2 RUMY1 SMIM5 TIGD4 HSPH1 MITD1
CAPS2 CARF MDP1 CLIP2 NOL12 MANBA CA13 EIF3J HAUS3 SYS1-DBNDD2 E2F7 SLC35B4 UBE2Q2P1 DDX23 LOC283731 SERPINB2 NCSTN TP53BP2 STPG2 CPEB3 SYT5 ACOX3 BASP1-AS1 ZNF337 PRDM15
MTTP ATP5MF TCEA2 MINPP1 JMJD7 EDC3 SRRM1 H4C3 EBF1 YIPF3 GABARAP NMNAT1 AUNIP RBM8A ARFIP1 RAD51 PRPF38B TFCP2 RPL34 THNSL1 MCEE CD86 LMO7 ATP2A1 CD69
SLX4IP MCUB ZNF696 NUP37 ING5 UBC IL6R PRPF40A XPO6 LOC286359 MPI TMOD3 SLC25A28 TMEM97 H2AB3 SASS6 SEPTIN2 AIG1 AP1S3 PRADC1 GUCD1 ABRACL AQP7 VPS26A SARS1
TUBGCP5 ITPKB NDUFAF6 HDDC3 VAPA NAA80 GFM1 LOC100505658 H4C2 RAB2A METTL2A SYTL3 ITPKA GJD3 PTMS SLC38A10 WDR4 RIOK2 ELF3 PMPCB TBX6 RNMT ERCC3 AKAP10 CCL15
RSPH6A FMNL1 RPS17 MYBPC2 PNPLA4 TRUB2 FNDC11 CPNE7 AKR1E2 DNAAF10 TIPE1 RBM34 ZNF721 TASOR CRKL FBXL17 BET1L NDUFB5 PIEZO1 LDLR RALB SLC25A40 MYC ZFP36L1 NOAZFP
UBA1 SIDT2 OXNAD1 DIABLO DUSP12 CHMP2B PLXNB2 CTDSP1 TIMM44 SHISA3 C12orf42 TUBA4B MBD1 PTDSS2 MIR3124 TBC1D22A SREBF2 ZNRF1 EOLA1 HSBP1L1 ATRIP PHF5A KLF10 BOLA3-DT ATP5MJ
ZNF557 UBXN2A ANKRD49 DUSP19 HP1BP3 MLLT6 COPS3 MYG1 CLN3 RNASEL FOXP4 ABI1 KAZN HSPE1 TMED4 ATXN7L2 CNOT10 ALKBH6 ABHD14B LARP7 SLC25A13 ST6GALNAC6 GMEB2 NGDN JPX
ATP6V1D MRPL9 ARRB2 NRG2 PIP4K2B MPST SIRT6 TIMM17A MGST3 CHAF1A NUP153 ST6GALNAC4 FGF7P6 FKBP5 NFIA SPG11 RCBTB2 PMPCA EIF1B NUDT16 TRIM23 ITPR2 USP3 ZNF438 EEF2
MLST8 TXNRD1 TNFSF13 JARID2 RANBP6 SDHAP3 MRPL44 GATAD1 CSTF1 CS HOXC10 LTB4R2 LOC100507557 ATP2C1 BRI3BP MIR3652 MAP2K2 RBM10 ZFPL1 LGALS3 RELA LAMTOR2 PALS1 SH3BP5L TAF11
MAP3K20 GMDS KIF24 SAA2 FAM13B SIKE1 NEDD8 MSL1 ZNF77 H3P6 CORIN MIR641 RBM28 LINC00526 GRHL2 PALB2 CFAP276 RAD18 APRT NDUFB6 AGGF1 POLR1D EXD1 RSBN1L ZSWIM8
COX7B ZNF573 IRF2 TRIM35 SLC25A24 RBAK-RBAKDN MICOS13 ZKSCAN8 CENPN ZNF559-ZNF177 CCDC106 GPAT4 SNORD77 MCCC1 COL6A4P1 THOC6 RTCA SLC1A1 CERS4 TSC22D2 PTPN2 NAPA RHOT2 CTSB TRAPPC5
RUNX1 PPP1R7 BUB1B BTLA VPS9D1 ZNF764 BRD9 LMF2 PFDN1 TFAM WDR55 SNRNP27 IFT46 CHEK1 TRAPPC4 LRRC49 GYPC PPP1R3D ATG16L1 CEP76 NINJ1 AIRIM SF1 ZNG1E CCNL2
H3C6 TLR9 SYCP2 DEAF1 AMT SNORA65 ZNF800 ZNF655 LRRK2 RHOA NOC4L SLC38A12 ULK1 ST3GAL1 BBS10 RPS24 PCYOX1 CLN5 NDUFB2 RBM43 CAPZB TMEM161B TRAP1 RPS19BP1 CROT
ZNHIT2 MTMR12 MIR4645 TSPYL4 HSCB SYT11 CHIC2 RPS8 DLX3 SH2B3 SH2B1 YEATS2 PHKA2 CGAS ZBED11 MED1 TADA1 MFN1 CHMP7 OSBPL11 CREB3L4 NUSAP1 LOC285626 TMEM107 MRPS35
ZNF784 HSD17B11 FMC1 GSK3A CSRP1 GAPVD1 SVIP ASF1A NDC1 NEK8 NELFA SEC23B MTMR6 PSMB1 ZNF84 MLX COQ2 E2F5 SRP54 PPP2R5B APOL2 TMED2 MIF4GD TOP3A PAIP2
MIR591 GTF2E2 ATM DNAJC16 ZNF207 SENP2 VPS35L CEBPB MAP4K1 ELF1 HSP90AB1 RTTN NCAPH NRXN2 CLDN1 TTK FBXO48 NOLC1 UGCG GLIPR1 UGGT1 TECPR2 MCM5 ABHD2 ZNF546
C8orf33 TMEM64 LAPTM5 PRDM8 SFT2D1 WDR7 BSCL2 GPD2 RNPS1 DFFB BORCS6 RING1 LOC283710 TAF1D OR2L13 RHEB GNA13 PPP3CC SNORD83A UTP3 NCOA3 ANO6 ZNF140 CR1 KANSL3
PIK3CD CRBN SERINC1 FKBP14 MIR142 MIR365A ZNG1C SYT17 ICOSLG DGAT2 SLC37A4 MIR19A TCF12 KLHDC2 MIR155 ATP5F1D YTHDF1 FDPS RAPGEF1 ESRRA IRAK1BP1 RBM7 TOX4 SRP72 RGS16
NRDC AP2A1 NEK7 STX6 ALG10 RBBP5 EBAG9 DMAP1 ARHGEF12 TMEM231 CMC1 CUX1 AK8 SNORD31 SEC23A NOP14-AS1 TMA7 PRDM2 AFMID MIR4767 NDUFS3 RNF40 MAGOH TRAPPC10 SNHG9
CASC3 MTIF2 ATP6V0D1 NEFH PIK3CA USP21 CLPTM1 FHIT EEF1AKMT1 RPL7L1 PODNL1 ZCCHC3 TMEM60 IER5 YBX2 AHSA1 PDSS1 SNRNP48 FUNDC1 TSTD1 DPY19L3 HOXC6 RNF139 CXXC5 TBC1D22B
TMEM25 SYNGR4 ST3GAL5 SGSM3 GNB2 SLC26A6 HMGXB4 UTP18 GGA3 MSTO1 EPB41L4A-AS1 CDK11A ZNF791 NHERF1 PRRG2 LRRC47 COQ9 INHBE CCT6A CCDC74A LOC439994 G6PC3 SRP19 UBE2B RHPN1-AS1
AARS2 HNF1B TIMM50 TNFRSF17 FYCO1 SV2B CLNK CCDC124 CDK14 COX14 IPPK GPR15 STARD3 MIR4669 WDR19 NEMF ADSS1 CC2D1B IL22RA2 HCFC1R1 NOTCH2NLA CDCA4 SNF8 RABGGTA RPAIN
TBPL1 FASTKD1 MAP2 ISG15 RAD1 CEP164 PABIR1 PDCD2 HMGB2 WDR6 SOCS2 JPT2 HMGN5 MYCL WASHC3 NPNT MRPS7 COQ10A FBXO21 TENT4A STX10 PHF19 BBS12 PHF21A CLCN6
PUS1 TAF12 CDKN2B TBC1D17 GMFB BPNT1 GTF2H2C HACL2 MTERF2 RANGRF HIRA ZNF565 NOP2 TSNAXIP1 DHX36 FAM234A CEP95 DPAGT1 SLC9A5 ODAD1 EIF5A KXD1 ATP11B TNFAIP3 SAAL1
SAP18 C9orf72 MGME1 BIVM YWHAB CA5BP1 RPUSD2 SPOUT1 ETAA1 DYNLL1 NIF3L1 CYB5R5 FKBP3 SUDS3 MDFIC RBM6 MIR4734 IVNS1ABP PPARD RASD1 DNAJC1 MIGA1 LOC100630923 IL13 ABHD15
HIGD2A GCLM UBE2R2 SIDT1 DDX42 CENPF BAZ2B CCDC85A OAS2 PIGL FEM1C MRPS16 MCM6 CYBA ZNF497 METAP1 CKS2 SERINC4 CFAP263 ELOVL5 SEMA6A SLC6A9 LINC00494 PLXNC1 ENPP4
NDUFAB1 SCFD1 GCA TACR1 CSNK1G2 FLVCR1-DT TBC1D7 SGO1 SACK1E STK3 CDC34 IER3 FAM219B POLR2G PHKG2 RAB6A COX7C COIL SPTLC1 GLIPR1L1 RCCD1 PFN1 MYO3B CAMLG TPD52L2
MCTS2 FAM86EP ZNF839 MRPL28 STK16 ZDHHC24 NPAT ARHGAP45 PPTC7 TMEM95 WDR74 ARK2N ANKLE2 MRNIP ARL2BP DTL BEND6 TM9SF1 BIN2 PARP6 LRIG3 PDCD1LG2 METAP1D ADAM10 IFNLR1
MIR1229 SLC3A2 WASF1 MRM3 SYT12 ZC3HC1 CUTC ZNF317 TUG1 DPH5 RGS9 PKDCC DENND4A KCTD18 POLR3G APMAP POLB TSLIG3A LY9 STKLD1 GTPBP3 PRKDC BTN3A2 TARDBP XTBD1
SHLD2 GINS3 MAN2A1 MLLT1 MIR301B N4BP3 TVP23A TOMM6 ATP5F1C RHBDD2 SYMPK ZNRD2 MED20 PRPF40B TMEM277P ARRDC1-AS1 MIR3648-1 CSTF3 PARM1 TNFRSF10A-DT YLPM1 PDP2 SNORD15A UBL3 SPATA17
KLF12 ACTR3B DRC9 DCAF17 H2AC16 POC1B SAT1 P2RY12 TNKS2 TMEM217 PLK2 FOXN3 ZFC3H1 EARS2 TGFB3 TRA2B IRAK2 NYAP1 TRMT11 SUMF2 NUDT5 CASTOR1 ZHX2 HNRNPUL2 GALC
OGT SLC71A3P NBPF1 ATRAID ZNF341 CAPN15 NT5C C21orf91 PPM1J CAMKMT ACE IRF5 SNORD29 STK26 UNC93A RBM26 POFUT3 MIB2 SNORA78 GUSBP11 EIF5B NFKBIA INTS10 SLC29A1 RANGAP1
SCAMP4 GPHN SAP130 ZKSCAN4 ABCB6 TMPPE CRIPT ANKRD30BL LNP1 PAXBP1 HCFC1 ANAPC16 CRCP FYN CD55 LOC389247 SOS1 APOBEC3D CYB5R2 GPR137 ISX HNRNPDL ANXA2 TCP11L2 NDUFB1
SNHG1 SWAP70 AGL PTOV1 TMEM160 TLX3 LOC643339 LIPN MFSD2A PRKAB2 GRPEL2 NDUFS4 CAMSAP2 IL21R ZC3H4 PAN2 EIF3L PAK4 ERV3-1 ERI1 NT5C3A CCNG2 HIPK1 PHF12 STAB2
DIS3L CEP104 SEC61B NCAPH2 C1orf52 SUZ12P1 STX16-NPEPL1 HES7 HNRNPAB ZKSCAN5 PTK2B ERO1B NEK9 NAF1 ATP8B3 LOC100134368 NUP62 MRPL34 MESP1 NSD2 ARPC2 RBIS PARD6A CTNNA1 MPHOSPH8
GUK1 EIF4E2 LOC100128361 PARD6B CREB3L2 RPL3 KIAA1143 FAM86FP CHTOP HSD11B1L TIPRL QPRT RELCH ATP6V1A PRECSIT CD320 CBLN3 NGRN IFT74 IER3IP1 CD200R1 TOP1 BLM CATSPER2P1 RPL7
DXO POLR2C FBXL18 MPV17L2 YPEL5 ANAPC1 SMCO4 KIF13A DDX25 PEDS1-UBE2V1 DDX3X ECH1 SEC63 CREB3 CETN3 HCG25 ARSK ZNHIT1 C8orf44-SGK3 ANGPTL6 ARB2A TOMM22 SAA1 DNM1P46 H2AC11
MNT CDC6 PLEKHM1P1 LRRC40 ZNF181 MRPL16 FMO4 LOC93622 DOHH GBF1 FDX1 IRAK4 BIRC3 MLLT3 LOC100507053 TBC1D23 ADH5 C19orf12 SMG5 H4C1 SYNGR2 KANSL2 LRRC36 MPC2 ZNF180
DPM1 H4C8 HACL1 IRF7 WASH2P SSRP1 TOR1A SWSAP1 PPM1B TCHP RGCC KRT80 FNDC3B SLC33A2 CCDC137 EEIG2 ANKRD2 RBM12B CARS2 CASKIN2 LOC642361 TOR1B DDX11 FNTA CCR1
MAPK13 RALGAPB H2BC26 QPCTL CCZ1B G3BP1 GID8 DNAJB8 RNF34 ZNF710 CTBS MAZ LPP-AS2 LZTR1 LRFN4 LONP2 UBE2T CAPN13 TRAF1 RPS7 STK32B HVCN1 MAP2K1 RPS4X AVL9
NCAPD2 SPTBN4 NEDD1 PHTF1 PRPF19 CLASRP RINT1 DHRS12 DRG1 LOC728084 WASHC5 DNAJC27-AS1 ASXL2 PSMA6 PRMT3 FLII TTC12 DERL2 TCP11L1 HAUS8 GRK6 PPP6R1 LOC728743 SDCCAG8 TMEM71
SNORD54 FXYD3 FBXO10 PGGT1B ANTKMT SNORA57 IMPA1 SELPLG SMARCD2 EEA1 DOCK2 DARS1 PAWR TRAK2 SPAST KATNA1 ZNF252P REEP4 NCOR2 RAC3 CHAMP1 MED23 RARS1 CBX8 NDUFV3
ERH TOR1AIP1 ACTG1 LOC100131496 ANXA1 IST1 ITGB2 PRDM4 RIBC1 SNX1 CCR6 SUMF1 NRF1 LGALS8-AS1 ASPSCR1 LHX2 GTF2IRD2 C4BPB PLPBP TMEM39B MRPS9 GSTCD SNORA16A COMMD4 ABHD8
SZT2 ALKBH5 PHOSPHO2-KLHL23 ZBTB37 RPP38 MRPS18A ZNF594 IL40 RNF113A TMEM109 STPG1 SLC5A6 MYO18A NUFIP2 ADPGK NBEAL2 ZNF564 LOC100129917 EPHA6 KDM8 ERAP2 CYS1 SLC47A1 ZNF138 SRSF5
MATCAP2 MCFD2 EPHA4 DUSP10 HDAC5 YDJC NFU1 MIR1282 RPS16 EIF4E RPPH1 PPRC1 LINC00475 STT3B LOC100506801 PRR14L MST1 DUSP22 SLC35F6 WDR89 COPZ1 PBXIP1 PPIB FBXL12 ZNF425
ZNF446 MIR4515 MIR3662 AFG3L2 MIR4519 TCTN3 ANG SMIM15 ARF5 GALNT10 EDEM3 PCGF2 PNP ZC3HAV1 SFXN4 SETD5 RNF111 FHIP1B MYOF IFT80 NFE2L1 MKS1 SUV39H2 BCL2 RIOK1
MSANTD4 PDLIM7 HOMEZ KIF23 SNORD48 TRIM45 BCL6 FER BTBD3 MAML1 SERF1A TFB1M GUSBP4 VCF1 POLR3C PFAS CYSTM1 THAP2 TASL NUP98 H4C5 OAZ3 GLB1L3 MSL3 RARS2
M6PR JMY ARHGEF1 TCF3 GNAL LMAN2 C1QL4 ANO9 ZCCHC2 TYW2 ATP6V0C XBP1 GID4 ADNP CCDC144CP LIPT2 WWOX MTFR2 MTREX LDHA KHDC4 ERMP1 ICAM3 EIF3M SARS2
GPN2 BMP2K PLLP MTF1 SCN5A NT5E ZBTB14 DTWD2 PPP2CB TMEM208 SNRPB NAPSA FHOD1 APBB1IP MTRNR2L8 TMEM123 GPN1 PGBD2 SNORA71D DUSP16 BBOF1 RBKS MEN1 TRMT61A CASP9
USP7 NSUN2 TCP1 PLEKHG1 MTCH2 TSC1 ZNG1B HS2ST1 PHLDA2 ARHGAP4 MIR4258 FBXO45 STARD7 TMEM216 ZNF268 CEP57L1 PFKP OR2T35 DDX11L9 GHDC LY86 C20orf204 SP110 SLC36A4 CARD8-AS1
WDR1 NECAB3 NPM1 PHF11 MPPE1 WHAMMP3 C6orf120 CHFR PSEN1 TRPM2 IKZF2 LRRC43 FRS3 ABCC4 PARP4 CAP1 TRAPPC8 CRELD1 FAM78A LOC149950 YY1AP1 OPA3 EPB41L2 HSD17B7 LOH12CR2
GATAD2B PACS1 BRME1 TRAM2 AP4B1 ZFTRAF1 RUMY4 IL10RB HAUS4 EIF4G3 PRKAR1A CCDC25 RCC2 OTUB1 TUFT1 PLCL2 SEC24D AOPEP GLT8D1 PPP1R9B PGAP3 SPATA24 ZNF669 TRIQK PSMD4
FAM216A NCKIPSD C17orf75 TRIB3 NCDN SYNJ1 CAT LOC100507217 RPL23AP7 PNRC2 ATP9B TNFRSF13C LINC00467 FRS2 HTR1A C1orf50 HDAC1 GGH UXS1 DCTN1 TMC8 TXNL1 RAP2A SUFU VWA8
CARD8 IFIH1 MRRF TECPR1 ANTXR2 NFYC MPDU1 ENKD1 UBE2K GALM AGO1 CWC15 TBCK SHOC2 CBY2 DALRD3 RSRC2 PCCB MED11 HYOU1 SIRT1 NHLRC3 MRPL49 ACAA1 ATL2
CSTPP1 IFT140 PLCB3 LYRM4 METTL21A ACAD8 IFITM1 HS1BP3 RAB3GAP2 LRRC58 MCUR1 UTP4 PRR18 FITM2 WDR82 IGF1 METTL14

Link: http://www.ncbi.nlm.nih.gov/gene/2305
